histone chaperone activity
Mus musculus, Gene Ontology annotations

Binding to and carrying a histone or a histone complex to unload or deposit it as a nucleosome. The histone can be newly synthesized or result from nucleosome disassembly (either spontaneously, or by a histone chaperone).

Identifier: GO:0140713
Synonyms: histone carrier activity
Parent terms: is a protein carrier activity
Child terms with annotated genes: H3-H4 histone complex chaperone activity (2); H2A-H2B histone complex chaperone activity (2); ATP-dependent histone chaperone activity (3)
Aspect: molecular function
Evidence codes: IBA biological aspect of ancestor; IDA direct assay; IEA electronic annotation; IGI genetic interaction; IMP mutant phenotype; ISO sequence orthology; ISS sequence or structural similarity; TAS traceable author statement

Genes annotated directly (13):
- Anp32e (acidic nuclear phosphoprotein 32 family member E): enables, ISS; IEA; ISO
- Aplf (aprataxin and PNKP like factor): enables, ISS; IEA; ISO
- Asf1a (anti-silencing function 1A histone chaperone): enables, IEA; ISO
- Asf1b (anti-silencing function 1B histone chaperone): enables, IDA PMID:12842904; IEA; ISO
- Hira (histone cell cycle regulator): enables, TAS
- Ipo9 (importin 9): enables, ISS; ISO
- Jdp2 (Jun dimerization protein 2): enables, IGI with Hdac3 PMID:17464331
- Nap1l1 (nucleosome assembly protein 1-like 1): enables, IEA; ISO
- Nasp (nuclear autoantigenic sperm protein (histone-binding)): enables, IDA PMID:12509435
- Prdm12 (PR domain containing 12): enables, IDA PMID:26005867; IEA; ISO PMID:26005867
- Ptma (prothymosin alpha): enables, IDA (part of chromatin organization) PMID:20434447; IMP (part of chromatin organization) PMID:20434447
- Spty2d1 (SPT2 chromatin protein domain containing 1): enables, ISS; IEA
- Vps72 (vacuolar protein sorting 72): enables, ISS; IBA; IEA; ISO

Further genes annotated to more specific terms (6):
- Smarcad1 (SNF2 related chromatin remodeling ATPase with DExD box 1)
- Daxx (Fas death domain-associated protein)
- Hirip3 (HIRA interacting protein 3)
- Supt16 (SPT16, facilitates chromatin remodeling subunit)
- Myd88 (myeloid differentiation primary response gene 88)
- Chaf1a (chromatin assembly factor 1, subunit A)
